Gene list: Primary somatosensory area, trunk, layer 1
Species: Mus musculus
Database: Enrichr library Allen Brain Atlas
Set type: genes expressed above or below the brain average in a brain structure
Resource: http://www.brain-map.org/

Up-regulated or higher (301):
A4galt, Abcd2, Ablim3, Acad10, Acap1, Acer1, Acer3, Adam2, Adam20, Adat1, Adrb1, Agmat, Agxt, AKR1C4, Aldh9a1, Angel1, Apobec4, Arhgap9, Arpp19, Asf1a, Avil, Banp, Bhlhe23, Bhmt, Bicdl2,
Birc7, Blvrb, Bmp1, C10ORF32, C11ORF54, C11ORF86, C14ORF79, C17ORF50, C17ORF67, C19ORF40, C3ORF58, C8ORF74, Cav2, Cbr3, Ccng2, Cd207, Cd300e, Cd5, Cd7, Cdca3, Cdk15, Chac2, Cip2a, Clca2, Clcnkb,
CLEC18B, Clec4f, Crispld1, Crppa, Crybb1, Ctsh, Ctu1, Cwf19l1, CXORF56, Cybrd1, Cyp26b1, Cytip, Dact2, Dctn6, Dctpp1, Ddn, Ddx19a, Dennd1c, Dhrs7c, Dlx4, Dmbt1, Dnajb13, Dsn1, Dusp18, Dynlt5,
Edn2, Efna5, Efnb1, Egln1, Ehhadh, Eif4ebp1, Enc1, Enpp3, Eps8l3, Epsti1, Eras, Esyt3, Exosc10, Ext2, Fbln5, Fbxl14, Fbxo43, Fbxo46, Fezf2, Fhit, Filip1, Fiz1, Flvcr1, Foxa3, Fuz,
Fxyd4, Fzd3, Gabrp, Gca, Gdf2, Ggt6, Gimap6, Gins2, Gipc1, Gipr, Gnaz, Gnrhr, Golga4, Gpa33, Gpam, Gsc2, Gxylt1, Habp2, Hacl2, Haus7, Heatr5a, Hebp2, Hoxb3, Hoxd12, Hpgds,
Hps6, Hscb, Hsd11b2, Icam2, Id2, Igfbp6, Igfn1, Igsf5, Il13, Il17b, Il17ra, Il23a, Immp2l, Itga3, Kcnh3, Kcns2, Rbp2, Kif2c, Klf10, Klhdc1, Klhl4, Klk5, Lat, Lca5l, Limk1,
Lipc, Lipf, Lmo1, Lmtk2, LOC100130301, Loxl1, Lrrc8b, Lrwd1, Lsm6, Ltk, Lzic, Mad2l2, Mageh1, Man1a2, Map4k1, Mapk4, Mei4, Mindy3, Minpp1, MRGPRX4, Mrpl14, Mrpl55, Mrps18c, Myl2, Myo1b,
Nmi, Myoz1, Ncapg, Nckap1l, Neil3, Nek6, Nrf1, Ninj2, Nlrp3, Nmd3, Nmrk2, Noc4l, Nol4, Nop2, Tec, Nrtn, Nudt5, Nudt6, Ocstamp, Oip5, Opn1sw, Or52h1, Orc6, Osgep, Otx1,
P3h2, Pak6, Pank3, Pawr, Pck2, Pdcd1lg2, Pde7b, Pde8b, Pdzrn3, Plekha4, Plekho2, Plpp2, Polr2h, Polr3f, Pop1, Ppef2, Ppp1r14d, Ppwd1, Prex1, Procr, Prrg4, Psmb3, Ptk2, Qtman, Rab17,
Rasgef1c, Rassf3, Rbbp4, Rbm39, Rdm1, Rfesd, Rilpl2, Rnaseh1, Rnf213, Rragd, S1pr4, Scamp4, Sec22a, Selenok, Sema3g, Serpinb11, Serpinc1, Sesn2, Sh3bp2, Sinhcaf, Slamf6, Slc13a1, Slc19a3, Slc23a1, Slc33a2,
Slc4a11, Slc75a1, Slc9a5, Smtnl1, Spef2, Stard3, Stard8, Sult1c2, Tab2, TAS2R16, Tcaf2, Tcp11x2, Tdg, Tecpr1, Tent5b, Tes, Tg, Tgm4, Thpo, Tmbim4, Tmem120b, Tmem121b, Tmem144, Tmem167, Tmem168,
Tmem45b, Tmprss11e, Tnfaip8l1, Tram1l1, Trdn, Trim27, Trim28, Trpm8, Txndc12, Tyrp1, U2af2, Ulbp1, Utp25, Vamp5, Vangl1, Vip, Zc3h10, Zdhhc8, Zfp407, Zfp422, Zic4, ZNF282, ZNF286A, ZNF416, ZNF446,
ZNF606

Down-regulated or lower (300):
Abat, Abcd3, Acad9, Acsf3, Acsl5, Acsl6, Acta2, Actb, Actg2, Adprh, Akt1, Aldh2, Aldh3b1, Aldoa, Aplp1, Apoe, Arhgap21, Arhgef17, Arid1a, Arl2, Arl2bp, Arl6ip1, Arpc5l, Arrb1, Arrdc3,
Dok1, Atp13a5, Atp1a2, Atp1a4, Atp1b3, Atp2b3, Atp5f1d, Atp6ap2, Atp6v0b, Atp6v0e2, Atp6v1e1, Atp8b2, Aurkaip1, Banf1, Barhl2, Baz1b, Baz2a, Bltp1, Btnl9, C19ORF66, C20ORF27, C6ORF136, Ca2, Canx, Ccdc6,
Ccdc81, Cct4, Cct7, Cd81, Cdc50a, Cdk18, Celf4, Chchd10, Chd6, Cherp, Clcn3, Clcn6, Cldn5, Clstn3, Cntfr, Col16a1, Cope, Copz2, Csde1, Ctsb, Ctsd, CTSV, Daam1, Dcaf11, Dcaf12l2,
Dctn2, Ddx17, Ddx24, Dgat1, Dlgap4, Dnajc11, Dnajc17, Dnajc18, Dop1a, Dync1i1, Ech1, Eef1a2, Eif3a, Elovl6, Eno2, Ephb1, Eps15, Espl1, Etnk1, Exosc5, Faim2, Fastk, Fau, Flii, Flywch1,
Fnbp1, Frmd4b, Fsd1, Fto, Gabarapl1, Gabrb1, Gapdh, Gbx1, Gnl3l, Golga7, Got2, Gpr37l1, Gprc5b, Gstp1, Gtf2ird1, Gtf3c1, Habp4, Haghl, Hdac11, Hdac6, Hdlbp, Heatr5b, Hexim1, Higd1b, Hp1bp3,
Hs6st2, Hsp90ab1, Hspa4l, Hspa8, Idh3g, Igfbp7, Inpp5b, Ip6k2, Ipo4, Isyna1, Itm2b, Jun, Kbtbd11, Keap1, Kif2a, Klhdc2, Klhl36, Kndc1, Krt26, Lbx1, Leng8, Lhx9, Limk2, Lrp11, Lypd3,
Mapk3, Mapre3, Marchf8, Mars1, Mdh2, Mep1b, METTL2A, Mgrn1, Mid2, Mknk1, Mmachc, Mog, Morf4l2, Mrps7, mt-Nd3, Mag, Mybbp1a, Myh11, Naca, Nap1l2, Ncam1, Ncs1, Ndrg1, Drg1, Ndrg2, Ndufa6,
Ndufb10, Ndufb8, Ndufs3, Ndufv1, Neu4, Ngdn, Noc3l, Nol12, Npc1, Npr2, Nrg2, Nrsn1, Nrsn2, Nsg1, Ocln, Ogdh, Olig1, Pacs2, Paip2b, Pak2, Pcyt2, Pdgfrb, Pdxk, Pfkm, Phc3,
Phkb, Pja1, Plekha3, Plekhb2, Plekhm1, Plp1, Ppp2r5b, Mbp, Psmb11, Psmb5, Ptdss2, Puf60, Qki, Rab11b, Rab14, Rab6b, Rad21, Rap1gap, Rassf2, Rcn2, Rer1, Rgs5, Rnd3, Rnf13, Rnf34,
Snurf, Rpl15, Rpl23, Rpl26, Rpl28, Rpl4, Rps27a, Rpsa, Ryr2, Scamp5, Scg3, Scn11a, Scnm1, Scoc, Sdad1, Sdha, Sec11c, Sec61g, Selenop, Sema6d, Serinc3, Sgms1, Sh3pxd2b, Sirt2, Slc25a10,
Slc35a5, Slc9a1, Slco3a1, Slfn5, Snap47, Snrpn, Sorbs3, Spag9, Spock2, Sqstm1, Sult4a1, Surf1, Tcf25, Tecr, Timm13, Tjap1, Tkt, Tmod3, Tnfaip6, Tnfrsf21, Tnrc6a, Tpst1, Tpt1, Tradd, Trap1,
Trpm2, Tshz1, Tspan6, Tspyl4, Tsr2, Tuba1a, Tuba1b, TUBA3E, Tubb2b, Tubb3, Ube2l3, Ubn2, Uckl1, Ushbp1, Vdac1, Vegfb, Wdfy3, Wdr1, Wnt8a, Wscd1, Zfp280c, Zfp598, Zfp827, Znrd2
